Gene set: PEO1
Species: Homo sapiens
Database: Harmonizome dataset COSMIC Cell Line Gene Mutation Profiles
Set type: cell line
Association: gene-cell line associations by mutation of gene in cell line
Measurement: gene mutation by data aggregation

Genes (405):
ABHD2, ACAP1, ACBD7, ACR, ACSBG1, ADAM33, ADAMTSL3, ADCY8, ADGRG7, ADGRV1, ADNP2, AGT, AHNAK, AHNAK2, AKNAD1, ALDOC, ALG13, ALPK2, AMFR, ANK1, ANK2, ANKRD12, ANO1, AP1M2, APLF,
APOB, APOL1, ARAP1, ARAP3, ARHGAP31, ARHGEF15, ARHGEF3, ARID3B, ASB2, ASH1L, ASIC3, ASIC4, ATP11B, ATRN, B4GALT2, BARD1, BBX, BCAN, BCR, BMI1, BNC2, BPTF, BRCA2, BRD8, BSCL2,
BST2, BTBD8, C1RL, C2CD5, C3, CAPN10, CAPRIN1, CARF, CASP6, CASP8, CCDC146, CCDC24, CD63, CD93, CDK12, CENPA, CEP152, CEP89, CERS4, CHPF2, CHRFAM7A, CLEC4F, CLIP1, CLIP4, CLSTN3,
COG1, COL5A3, CPSF1, CREBBP, CRISPLD1, CRYBG1, CWF19L2, CYFIP1, DCAF13, DDHD2, DECR2, DEPTOR, DGCR8, DGKI, DISP2, DMBT1, DMXL1, DNAAF3, DNAH1, DNM1L, DOCK2, DOCK6, DROSHA, DSE, DSP,
DYNC1H1, DYSF, EEIG2, ELAC2, ELF4, EPHA5, EPHA6, ESAM, EXPH5, FAM3D, FBXL20, FES, FGFR3, FIBCD1, FLG, FMN1, FMO5, FRG1, FRG2, FYCO1, GAA, GCDH, GEN1, GFPT2, GGN,
GPBP1L1, GPCPD1, GPHA2, GPR146, GPR82, GPT2, GRM8, GSE1, GTSE1, H3C11, HAPLN4, HECW1, HEMK1, HERC2, HGS, HNRNPA1, HNRNPUL2, HOOK3, HS6ST1, HSP90AA1, HYDIN, ICAM2, ICAM3, IGSF10, IGSF3,
IGSF9, IL11RA, IL21R, IL25, IL31RA, INSC, INTS14, IPO9, IRX4, ITK, JOSD2, KAT6B, KATNAL2, KCNC2, KCND2, KCNH7, KDM3A, KIF13B, KIF16B, KIF18B, KIFC3, KLC2, KLHL38, KRABD3, KRT10,
KRT18, LACTB, LAMA3, LAMB1, LCE3A, LCT, LIG1, LILRA2, LIMK1, LINC00470, LMOD1, LRRIQ1, LSM4, MACC1, MACF1, MAP3K5, MAPK15, MARCHF6, MAST3, MCM6, MCOLN1, MED13, METTL16, MIB2, MICB,
MINAR1, MIPEP, MMP2, MMP8, MOCOS, MORF4L2, MRPS11, MSH3, MTCL2, MUC13, MUC16, MUC17, MUC2, MXI1, MYH2, MYO1B, MYO1G, MYO9A, MYOM1, NAA15, NAA25, NAB1, NCAM1, NDN, NEXMIF,
NHP2, NLRC3, NLRP13, NLRP4, NPAS2, NPAS4, NUCB1, NXF1, ODAD1, OGA, OPCML, OPN1LW, OR1B1, OR4P4, OR8U1, OSBPL1A, OSR1, OTOF, OTUD7B, PALD1, PBX3, PBXIP1, PCDHB8, PCDHGA5, PCK1,
PCNX1, PDCL3, PDE1C, PDE7A, PDZRN4, PELP1, PEX5L, PHC1, PIK3CD, PKD1L1, PLCH2, PLXND1, PNPLA7, PODN, POLE2, POLR3A, PRAMEF11, PRR14L, PRR5L, PSD2, PSMB8, PTP4A3, PTPRB, PTPRE, PTPRF,
QSER1, RACGAP1, RALGDS, RANBP2, RAP1B, RAP1GAP, RAPGEF2, RBBP6, RBM39, RBP3, RDH8, RECK, RELN, RERE, RFX1, RLF, RMND5B, RP1, RPAP1, RPN2, RRAGB, RTEL1, RYR1, RYR3, SAA3P,
SAAL1, SACK1D, SAR1A, SCARA3, SCARB1, SCN10A, SCN2A, SCN2B, SEC24A, SEMA3D, SERPINC1, SETD5, SEZ6L2, SIGLEC12, SIN3A, SIX4, SLC38A12, SLC39A12, SLC9B2, SLFNL1, SMC6, SNCA, SNRPD1, SNX24, SORBS2,
SPOCD1, SPRY4, SPTBN2, SPTBN5, SRMS, SRPK2, SRPX2, SSBP2, STAMBP, SYMPK, SYN3, SYTL2, TAC1, TAFAZZIN, TAS2R39, TBC1D3F, TCF7, TDRD1, TF, TINAGL1, TJP1, TM7SF2, TMEM117, TMEM131L, TMEM167B,
TMEM9, TMPRSS9, TNKS, TP53, TRAPPC2L, TRAPPC8, TRIB1, TRIM22, TRMT13, TRMT61A, TRPC1, TRRAP, TTC9B, TTI1, TTN, TXNRD1, TYW5, UBE2F, UBE2O, UBL7, UNC13B, UNC13C, USF3, USO1, USP25,
VAV2, VPS33B, WASH4P, WASHC5, WBP2, WDFY3, WDPCP, WDR24, WNT2, YTHDC1, ZBP1, ZCWPW1, ZFP30, ZNF254, ZNF318, ZNF487, ZNF491, ZNF492, ZNF518A, ZNF524, ZNF567, ZNF587, ZNF679, ZNF732, ZNF750,
ZNF781, ZNF808, ZNF827, ZNF839, ZRANB3
